hereditary neuropathy with liability to pressure palsies
Rattus norvegicus, Rat Genome Database disease ontology annotations

A neuropathy characterized by autosomal dominant inheritance of peroneal muscle weakness, peripheral neuropathy, hyporeflexia, tomacula, segmental demyelination/remyelination, decreased motor nerve conduction that has material basis in deletion or point mutation of the PMP22 gene on chromosome 17p12.

Identifier: DOID:0060843
Synonyms: compression neuropathy; current pressure-sensitive neuropathy; familial pressure sensitive neuropathy; familial recurrent polyneuropathy; hereditary liability to pressure palsies; hereditary neuropathy with liability to pressure palsy
Parent terms: is a autosomal dominant disease; is a arthrogryposis multiplex congenita; is a motor peripheral neuropathy
Evidence codes: ISO sequence orthology; ISS sequence or structural similarity

Genes annotated directly (2):
- Lmna (lamin A/C): ISO from ClinVar PMID:16288874
- Pmp22 (peripheral myelin protein 22): ISO from CTD; ISO from OMIM; ISO from ClinVar PMID:11545686; 1 more
